regulation of mitotic spindle elongation
Caenorhabditis elegans, Gene Ontology annotations

Any process that modulates the frequency, rate or extent of the cell cycle process in which the distance is lengthened between poles of the mitotic spindle.

Identifier: GO:0032888
Parent terms: is a regulation of spindle elongation; part of regulation of mitotic sister chromatid segregation
Regulates: regulates mitotic spindle elongation
Child terms with annotated genes: negative regulation of mitotic spindle elongation (2); positive regulation of mitotic spindle elongation (1)
Aspect: biological process
Evidence codes: IGI genetic interaction; IMP mutant phenotype

Genes annotated directly (4):
- mel-26 (Protein maternal effect lethal 26;Protein roadkill): involved in, IGI with ppfr-1 PMID:19087961; IMP PMID:19087961
- csnk-1 (Casein kinase I gamma): involved in, IMP PMID:18694560
- ppfr-1 (Serine/threonine-protein phosphatase 4 regulatory subunit 1): involved in, IGI with mel-26 PMID:19087961
- ppk-1 (PIPK domain-containing protein): involved in, IMP PMID:18694560

Further genes annotated to more specific terms (3):
atx-2, efa-6, bmk-1
